Organism: Homo sapiens
Source: ChEA3 tissue library, osteoblast
Content: genes co-expressed with the factor in samples of this tissue

Co-expressed genes (300):
ZBTB39, SMARCA4, EIF4H, NUP62, CCAR2, AKT1, BRPF1, GRK2, DNMT1, XPO6, RRP1B, CNOT9, PACSIN2, PTPN9, ZNF730, DDN, GPRIN1, SH3GL1, WDR5, STRN4, RBM14, SLC25A25, TCF3, NCOA5, DCLRE1B,
UHRF1, NUP188, DCAF7, RP11-381E24.1, DHX9, PDCD11, WDR4, SUPT16H, TMEM121B, SMPD4, NELFB, LMNB2, MYB, CBX2, PLAGL2, HIRA, CORO1A, TMEM109, PTBP1, ILF3, TUBGCP3, PRRC2A, TATDN2, SSRP1, FIGNL1,
REEP4, WDR33, PAQR4, H3P6, RIC8A, DHX38, NUP153, TUBB6, SF3B2, SLC35A4, SNRNP200, NUP205, MEX3A, PFKP, SLC5A6, CTD-2116N17.1, RNPS1, MED22, ZNF629, HCFC1, MIEF1, HDHD5, PARP1, HNRNPUL1, NOLC1,
TAF5, CSK, FOXO3B, TUBB, KREMEN2, HNRNPA0, CHST10, WDR45B, RBM10, TRIM28, MCM4, POP1, PRPF8, URB2, TBC1D10B, GNA11, ZDHHC18, SLC19A1, TICRR, RASA3, KPNB1, KHSRP, VARS1, ZNF598, TMEM164,
E2F8, CARMIL2, VPS4A, PANK4, HSP90AB1, FANCA, MBOAT1, RNF4, SASS6, DHX16, UBE2O, MARCKSL1, CASP2, ARHGDIA, POLE, CHERP, MYBBP1A, CFL1, C4orf46, ARF1, DNAJC11, BMS1, MARK2, PRPF4, DHX37,
QSOX2, ELF4, PPRC1, PRR22, CPAP, FSCN1, RPTOR, CKAP5, CCNE2, RBL1, SMC3, CRKL, TUBA1C, NOC2L, TAGLN2, CSNK1E, KDM4D, DDX21, RAB35, CD2BP2, ESPL1, EPHB4, LZTS1, DBN1, RAVER1,
AGK, DCPS, CBX5, ERFE, WDR82, NCAPG2, DTL, ELAVL1, TMEM201, NCAPD3, RFWD3, EIF3B, GNAS, SRSF1, SLC25A15, BRIP1, NOL6, ENTREP2, LMNB1, PODXL2, PRXL2B, NCLN, ZBED4, EZH2, TOPBP1,
CPNE2, UBTF, CSTF2, ATG4D, HMGXB4, PIM1, ATP5MF-PTCD1, FAM222A, HEY1, CENPO, PATZ1, ZNF280B, ZC3HC1, ZNF887P, ALKBH4, GNB1, DGKZ, KLHL25, RP5-862P8.2, HGH1, MAPKAPK2, SRRT, CUL1, ACTB, BRD9,
MKI67, ZBTB9, ZNF473, EDC4, MCM10, CAMK2A, RASSF5, DGCR8, EXOSC10, SENP1, MCM6, MEPCE, PDXP, CCNF, TOP3A, SF3A1, ATXN7L3, CSTF2T, GTF3C2, KHDRBS1, RMI1, VCP, PFAS, PDSS1, CS,
CHTF8, ZNF212, TAF5L, FRS3, MCMBP, ANXA2, SRSF2, NSD2, NUP58, MSN, GNAZ, KIFC1, XKR8, CTCF, HNRNPL, HNRNPAB, TTC4, TMEM177, PPP6R1, TNPO2, ATAD3A, CLUH, DDX12P, NUP214, SMARCD1,
ZNF142, CLN6, EXO1, ATOH8, TTLL4, C21orf58, TTF2, ZNF672, FXR2, CARM1, SLC4A2, MAML1, BRME1, GRB2, ZNF764, LL0XNC01-240C2.1, NHSL3, ARID1A, PLK4, RP11-343C2.11, TMEM108, RAB8A, CDC25A, RP11-315D16.2, SHCBP1,
PSMD11, TFDP1, EIF4G1, INTS5, RGS12, RP11-22B23.1, NEMP1, CEP128, RPS6KA4, ZNF574, AKAP1, ESRRA, SAFB, FXYD6, RELT, ORC1, CCNJL, INCENP, CEP85, TIMELESS, PHRF1, LARS2, PRMT2IP, ERLEC1P1, ZBTB42

Transcription factor: HIC2 (HIC ZBTB transcriptional repressor 2)
